Organism: Nakaseomyces glabratus CBS 138
Source: Gene Ontology annotations
Aspect: biological process
Evidence codes: IEA electronic annotation; IGI genetic interaction; ISA sequence alignment

Genes annotated directly (3):
- CAGL0I09592g: acts upstream of or within, IEA
- CAGL0M12881g: acts upstream of or within, IEA
- URA3 (orotidine-5'-phosphate decarboxylase): acts upstream of or within, IGI with SGD:S000000747 PMID:8181748; ISA PMID:8181748

GO term: 'de novo' pyrimidine nucleobase biosynthetic process
The chemical reactions and pathways resulting in the formation of pyrimidine nucleobases, 1,3-diazine, organic nitrogenous bases, beginning with the synthesis of a pyrimidine ring from simpler precursors.
Identifier: GO:0006207
Synonyms: 'de novo' pyrimidine base anabolism; 'de novo' pyrimidine base biosynthesis; 'de novo' pyrimidine base biosynthetic process; 'de novo' pyrimidine base formation; 'de novo' pyrimidine base synthesis
Parent terms: is a pyrimidine nucleobase biosynthetic process
